Organism: Homo sapiens
Source: Enrichr library Virus-Host PPI P-HIPSTer 2020
Set type: human proteins that interact, or are predicted to interact, with a virus or viral protein
Resource: http://phipster.org/

Genes (31):
VARS1, TRIB3, YWHAZ, STAT3, BAG3, EZR, GRB2, SFN, PFAS, ATM, YWHAH, YWHAE, YWHAQ, SRPK2, VCAM1, HSPA5, EP300, BRCA1, STAT1, APP, FN1, SRC, CSNK2A1, ICAM1, YWHAB,
YWHAG, CDK2, SUMO2, CD8A, CD55, NPM1

Gene set: Human rhinovirus A56 1D
